Organism: Mus musculus
Source: DIANA-TarBase v9

Targets supported by HITS-CLIP (1112):
1110002E22Rik, Aars1, Aass, Abce1, Abcg5, Abhd17b, Abhd6, Acadl, Acadsb, Acly, Acmsd, Aco2, Acox2, Actn4, Acvr2a, Adam9, Adamts6, Adap2, Adcy7, Add1, Adgrf5, Aff4, Afg3l2, Agap1, Agfg1,
Agl, Agps, Agtpbp1, Ahsa2, Aifm1, Akap13, Akap9, Aktip, Alad, Alas1, Aldh18a1, Aldh7a1, Aldob, Als2, Ammecr1l, Amot, Amotl1, Anapc1, Anapc4, Angpt1, Ank2, Ankhd1, Ankrd11, Ankrd13c, Ankrd17,
Ankrd28, Ankrd33b, Ankrd40, Ankrd49, Anp32b, Anxa2, Anxa5, Ap1b1, Ap2b1, Ap3m1, Ap3s2, Apc, Apeh, Api5, Aplp2, Apob, App, Appbp2, Arcn1, Arf3, Arf4, Arf5, Arf6, Arfgef1, Arg1,
Arhgap29, Arhgap42, Arhgdia, Arhgef12, Arhgef5, Arid1a, Arid2, Arid3b, Armh3, Arnt, Arrdc3, Arrdc4, Asap1, Asb15, Asb8, Ascc3, Ash1l, Asph, Ate1, Atf2, Atf6, Atf7ip, Atg13, Atosa, Atp1b1,
Atp2b1, Atp2c1, Atp5f1c, Atp5mj, Atp7a, Atp8b2, Atrip, Atrn, Atrx, Atxn1l, Atxn2, Auh, B230219D22Rik, Bace1, Bach2, Bag3, Bag6, Bahcc1, Baiap2l1, Bak1, Baz1b, Baz2a, Baz2b, Bcl2l11, Bcl2l2,
Bcl7a, Bcl9l, Bclaf1, Bdp1, Bicd2, Birc2, Birc6, Bltp1, Bltp2, Bmp4, Bod1l, Bora, Brd10, Brd4, Brd7, Brpf3, Btbd7, Btbd9, Btf3l4b, Bzw1, Bzw2, Cabcoco1, Cabin1, Cacna2d1, Calm1,
Calm2, Calu, Camk2d, Camk2g, Camsap2, Capg, Capn5, Capns1, Caprin1, Carm1, Cbfa2t2, Cbfb, Cbl, Cbs, Cbx5, Ccdc141, Ccdc6, Ccnc, Ccnt2, Ccny, Ccp110, Cct3, Cct4, Cd200, Cd300lg,
Cd47, Cd81, Cdc14b, Cdc42bpa, Cdk13, Cdkn1a, Cdkn1b, Celf1, Celf2, Cep170, Cep350, Cers6, Cert1, Ces3a, Ces3b, Cflar, Champ1, Chchd1, Chd1, Chd4, Chd7, Chd9, Chp1, Chst11, Ciao1,
Cited2, Clasp1, Clic4, Clip1, Clock, Clpx, Cltc, Clu, Cluh, Cmtr1, Cnbp, Cnot1, Cntrl, Col12a1, Col15a1, Col18a1, Col1a1, Col3a1, Col4a1, Col5a1, Copb1, Cops2, Coq10b, Coq3, Cox7a2,
Cpeb4, Cplane1, Cpne8, Cps1, Creb1, Creb3l1, Creb3l3, Crebbp, Crot, Csf1r, Csnk2a2, Ctdspl2, Cth, Ctnna1, Ctnnb1, Ctnnd1, Ctr9, Ctsb, Cttn, Cuedc1, Cul3, Cux1, Cxcl12, Cyfip1, Cyld,
Cyp3a25, Dag1, Dcn, Dcp2, Ddx17, Ddx3x, Ddx3y, Dennd2a, Dennd4a, Dennd5a, Dennd5b, Des, Desi2, Dgat2, Dgkd, Dguok, Dhcr24, Dhps, Dhx33, Dhx40, Dicer1, Dip2a, Disp1, Dlc1, Dmac2l,
Dmxl1, Dnaaf9, Dnaja2, Dnajc21, Dnajc22, Dnm2, Dnmbp, Dnmt1, Dnttip2, Dock10, Dpy19l4, Dpysl4, Dst, Dstn, Dusp10, Dusp22, Dync1h1, Dyrk1a, Eci2, Ecpas, Edc3, Eef2, Eepd1, Efhd2, Efna1,
Eftud2, Egfr, Egr1, Ehmt1, Eif2b4, Eif2s2, Eif3a, Eif3c, Eif4a2, Eif4b, Eif4g1, Eif4g2, Eif5b, Elk1, Ell2, Elmo2, Elovl1, Eml4, Emsy, Epg5, Eps15, Eps15l1, Ercc6l, Esrp2, Etf1,
Etnk2, Ets1, Evi5, Exd2, Exoc2, Exosc10, Ext1, Fabp1, Fads2, Fam107b, Fam120a, Fam234b, Fasn, Fastk, Fbln2, Fbn1, Fbxw9, Fga, Fgd4, Fgg, Fh1, Fhl2, Fign, Filip1l, Fkbp15,
Fkbp8, Fkbp9, Fktn, Flad1, Flcn, Flna, Flnb, Flnc, Fmo2, Fn1, Fndc3b, Fndc5, Fnip1, Fnta, Focad, Foxj3, Foxk2, Foxo1, Foxo3, Frmd4a, Frmpd1, Ftsj3, Fxr1, Fzd3, G3bp2,
Gab1, Gabrr2, Gadd45gip1, Gapvd1, Gata6, Gatad2b, Gem, Gemin5, Get3, Gfm2, Ggnbp2, Ghr, Gldc, Glg1, Glt1d1, Glud1, Glul, Gm20547, Gm49027, Gm49510, Gm7694, Gnl3, Gnpat, Golga2, Golga4,
Golga5, Golgb1, Got2, Gpcpd1, Gpt2, Grk2, Grk6, Gsk3b, Gss, Gtf2b, Gtf2h1, Gtf2h4, Gtf3c6, Gtpbp2, H13, H1f0, H3c4, Hapstr1, Hbp1, Hbs1l, Hdlbp, Hectd1, Hectd4, Helz, Herc1,
Herc4, Hipk2, Hivep2, Hmgcs1, Hnrnpa2b1, Hnrnpd, Hnrnph2, Hnrnpll, Hnrnpul1, Hnrnpul2, Hoxa10, Hoxc10, Hoxc11, Hoxc8, Hp1bp3, Hpn, Hprt1, Hsp90b1, Hspa4, Hspa5, Hspg2, Huwe1, Hycc2, Hypk, Iars1,
Ice1, Id2, Ide, Idh1, Idh3g, Iffo1, Ik, Ikzf2, Il1rap, Inhca, Ino80d, Inpp4b, Ints13, Ints6, Ip6k3, Ipmk, Ipo7, Ipo8, Ipp, Iqgap1, Iqgap2, Ireb2, Irf2bpl, Itga7, Itgb1,
Itgb1bp2, Itih2, Itih4, Jade1, Jam2, Jarid2, Jmjd1c, Jun, Kank2, Kank3, Kat6a, Katnbl1, Kbtbd2, Kcnb1, Kctd9, Kdelr2, Kdm3a, Kdm5a, Kdm7a, Khk, Kif1c, Kif20a, Kif2a, Klf2, Klf6,
Klhl24, Klkb1, Kmt2b, Kmt2c, Kmt2d, Kmt2e, Kmt5a, Kmt5b, Kpna1, Kpna3, Kpna4, Kpna6, Kpnb1, Krcc1, Kremen1, Krt18, Ktn1, Lactb2, Lamb1, Lap3, Laptm4b, Larp4b, Lats1, Lcor, Lcp1,
Lenep, Lgals8, Lifr, Lin54, Lmod3, Lpar1, Lpar4, Lpcat3, Lrig3, Lrp1, Lrp12, Lrp6, Lrpprc, Lrrk1, Lrtm1, Lurap1l, Lyst, Macf1, Map4, Map4k4, Mapk1, Mapk1ip1l, Mars1, Mast4, Matr3,
Mbd1, Mbnl1, Mboat1, Mccc1, Mcm10, Mdh2, Mdn1, Med14, Mef2a, Mef2c, Mertk, Mex3b, Mex3c, Mga, Mgrn1, Mia2, Mib1, Mical3, Mideas, Mindy2, Mkln1, Mknk2, Mllt10, Mmut, Mob1a,
Mocs1, Morc3, Mpdz, Mpeg1, Mpp7, Mrc2, Mrpl35, Mrpl38, Mrps34, Mrtfb, Msh6, Msl1, Msn, Mtbp, Mtcl1, Mtdh, Mtf2, Mtmr3, Mtpap, Mttp, Mug1, Mug2, Musk, Myh9, Myl12a,
Myl12b, Myo10, Myo18a, Myo1c, Myo5a, Myom2, Naa25, Naa50, Nab2, Nae1, Nav2, Nbr1, Ncbp1, Ncoa3, Ncor1, Ncor2, Ndc1, Nde1, Ndst1, Ndufb2, Ndufs1, Ndufs2, Neb, Nedd4, Nexn,
Nf1, Nfat5, Nfia, Nfib, Nfkbia, Ngef, Ngly1, Nhsl3, Nipbl, Nmd3, Nme3, Nmt1, Nol8, Npnt, Nr1i3, Nr2f6, Nr6a1, Nrbp1, Nrp2, Nsd1, Nsrp1, Nsun2, Nt5c3, Nucks1, Nudt18,
Nudt5, Nudt7, Nup58, Oat, Oaz1, Obsl1, Ogdh, Opa1, Ophn1, Orc2, Osbpl8, Ostm1, Pacs2, Pah, Pakap, Pals1, Pank1, Papola, Pbld1, Pbxip1, Pcbp2, Pcdh1, Pcnx1, Pcnx3, Pde3b,
Pde4a, Pde4d, Pde4dip, Pde7a, Pdha1, Pdhx, Pdia4, Pdia6, Pdk1, Pdk2, Pdzd8, Peak1, Pef1, Pex5, Pfdn2, Pfkl, Pgm3, Phb2, Phc2, Phf10, Phip, Phka2, Phkg1, Phldb2, Phtf1,
Phtf2, Phyhd1, Pigq, Pik3c2b, Pik3ca, Pik3r1, Pikfyve, Pip4k2b, Pip4p1, Pip4p2, Pip5k1a, Pkn2, Pkp4, Plec, Plekha1, Plekhh1, Plekhh2, Plekhm2, Plg, Pnkd, Polr2a, Polr2j, Porcn, Ppargc1a, Ppfibp1,
Ppic, Ppl, Ppm1g, Ppp2ca, Ppp3ca, Ppp4r1, Ppp5c, Ppt2, Pptc7, Prelid1, Prep, Prkacb, Prkar2a, Prkce, Pros1, Proser1, Prox1, Prpf40a, Prpf40b, Prpf8, Prps1l3, Prrc1, Prrc2a, Prrc2b, Prrx1,
Pskh1, Psma1, Psmc3, Psmc6, Pstpip2, Ptbp3, Ptk2b, Ptpa, Ptpn9, Ptpra, Ptprd, Ptprf, Pura, Pxdn, Pygo2, Qki, Qrich1, R3hdm1, R3hdm2, Rab1a, Rab43, Rab4a, Rabep2, Rac1, Rad23b,
Rad50, Rad54l2, Rai14, Rala, Ralgapb, Ran, Ranbp10, Ranbp2, Rasa1, Rb1cc1, Rbbp6, Rbm20, Rbm24, Rbm25, Rbms1, Rc3h1, Rc3h2, Rdx, Rest, Rfx7, Rgp1, Rhobtb1, Rhoc, Ric1, Ripor1,
Rmnd5a, Rnase1, Rnf115, Rnf123, Rnf150, Rnf19a, Rnf213, Rnf38, Rora, Rorc, Rpa1, Rpl7l1, Rpn2, Rprd1a, Rprd2, Rps20, Rps9, Rragd, Rsbn1l, Rsl1d1, Rspry1, Rsu1, Rtn4, Runx2, Ryr1,
Saa1, Samd4, Samtor, Sap130, Sar1b, Sardh, Sars1, Satb2, Sbf1, Sbf2, Scaf11, Scamp1, Scamp3, Scfd2, Sdc2, Sdha, Sec14l1, Sec23b, Sec24a, Sec24c, Sec61a1, Secisbp2l, Selenow, Sema3d, Sephs1,
Septin11, Septin5, Septin7, Serinc1, Set, Setd2, Sf3b1, Sf3b2, Sf3b3, Sfpq, Sgcd, Sgk2, Sgpl1, Sh2b3, Sh3glb1, Sh3pxd2a, Shc1, Shisa4, Shisa5, Shprh, Sik1, Sik3, Sim2, Sirt1, Skic8,
Skil, Slc25a13, Slc25a16, Slc25a39, Slc25a51, Slc29a3, Slc30a1, Slc35a1, Slc35b3, Slc39a14, Slc39a3, Slc41a2, Slc44a2, Slc4a7, Slc5a6, Slc61a1, Slc7a1, Slc7a2, Slc9a9, Smad5, Smarca4, Smarcad1, Smarcd2, Smc1a, Smc3,
Smcr8, Smg1, Smpd2, Snd1, Snip1, Snrk, Snrnp40, Sobp, Son, Sos2, Sox4, Sp1, Sp3, Spag9, Specc1l, Speg, Spen, Sptan1, Sptbn1, Sptlc2, Spty2d1, Srgap3, Srpx2, Srrm2, Srsf9,
St6gal1, Stac2, Stard10, Stard3, Stard3nl, Stard8, Stk3, Stt3b, Stx8, Stxbp3, Sulf1, Sun1, Supt16, Supt6, Svil, Sympk, Syne2, Tab2, Tada3, Taf5, Tanc2, Taok1, Taok3, Tardbp, Tat,
Tbc1d22b, Tbc1d9b, Tbl1xr1, Tcerg1, Tcf20, Tcf25, Tcf7l2, Tcta, Tet2, Tet3, Tex2, Tex261, Tfdp1, Tgfbr1, Tgfbr2, Thoc1, Thumpd3, Tia1, Timm44, Timm8b, Tinagl1, Tkt, Tln1, Tlr4, Tmc7,
Tmcc1, Tmeff1, Tmem106b, Tmem168, Tmem179b, Tmem183a, Tmem209, Tmem263, Tmem64, Tmem87a, Tmem8b, Tmx4, Tnfaip1, Tnnt3, Tnrc6a, Tnrc6b, Tnrc6c, Tns1, Tns2, Top1, Top2a, Top2b, Topors, Tor1b, Tox,
Tpm2, Tpp2, Tpr, Tpx2, Trak2, Tram2, Trib1, Trim28, Trim33, Trim72, Trip11, Trmt1l, Trmt5, Trp53inp1, Trp53inp2, Tsc22d1, Tspan31, Tsr1, Tstd2, Ttc33, Ttc39b, Ttll4, Ttn, Tubb6, Twf1,
Txlna, Ubap2, Ubap2l, Ube2d2a, Ube2d3, Ube2e3, Ube2g1, Ube2n, Ube2r2, Ube2z, Ube4a, Ubn2, Ubp1, Ubqln1, Ubqln2, Ubr3, Ubr4, Ubr5, Ufc1, Ufl1, Ugp2, Unk, Uqcrfs1, Uroc1, Usb1,
Usp14, Usp25, Usp32, Usp34, Usp39, Usp47, Usp9x, Utp14b, Utrn, Vapa, Vasp, Vav1, Vcan, Vdac1, Virma, Vps13c, Vps35, Vps37a, Vwa8, Wapl, Wasf2, Washc4, Wasl, Wdfy3, Wnk1,
Wwp1, Wwtr1, Xiap, Xpot, Xylt2, Yap1, Yif1b, Yipf4, Ylpm1, Ythdf2, Ywhae, Zbed6, Zbtb44, Zc3h13, Zc3h6, Zc3h7b, Zcchc14, Zdhhc5, Zeb1, Zfp148, Zfp207, Zfp281, Zfp292, Zfp326, Zfp445,
Zfp638, Zfp740, Zfp871, Zfx, Zfyve1, Zfyve26, Zhx3, Zmiz2, Zmym4, Znrf3, Zscan29, Zyg11b

microRNA: mmu-miR-145a-3p
